GO term: positive regulation of cerebral blood circulation
Species: Rattus norvegicus
Database: Gene Ontology annotations
Description: Any process that activates or increases the frequency, rate or extent of cerebral blood circulation.
Identifier: GO:0120277
Synonyms: positive regulation of cerebrum blood circulation; positive regulation of telencephalon blood circulation; up regulation of cerebral blood circulation; up-regulation of cerebral blood circulation; upregulation of cerebral blood circulation
Parent terms: is a regulation of cerebral blood circulation; is a positive regulation of blood circulation
Regulates: positively regulates cerebral blood circulation
Aspect: biological process
Evidence codes: IMP mutant phenotype

Genes annotated directly (1):
- Dusp5 (dual specificity phosphatase 5): involved in, IMP PMID:25397684
